Organism: Mus musculus
Source: Enrichr library TRRUST Transcription Factors 2019
Set type: curated targets of a transcription factor
Resource: https://www.grnpedia.org/trrust/

Genes (27):
- Cdkn1a (cyclin dependent kinase inhibitor 1A)
- Cdx2 (caudal type homeobox 2)
- Eed (embryonic ectoderm development)
- Fgf4 (fibroblast growth factor 4)
- Fgf8 (fibroblast growth factor 8)
- Gata6 (GATA binding protein 6)
- Hst1 (hybrid sterility 1)
- Rif1 (replication timing regulatory factor 1)
- Kif2a (kinesin family member 2A)
- Klf2 (Kruppel-like transcription factor 2 (lung))
- Lefty1 (left right determination factor 1)
- Mesp1 (mesoderm posterior 1)
- Mir302a (microRNA 302a)
- Myod1 (myogenic differentiation 1)
- Nanog (Nanog homeobox)
- Nr0b1 (nuclear receptor subfamily 0, group B, member 1)
- Pax2 (paired box 2)
- Pou5f1 (POU domain, class 5, transcription factor 1)
- Sema6a (sema domain, transmembrane domain (TM), and cytoplasmic domain, (semaphorin) 6A)
- Sox2 (SRY (sex determining region Y)-box 2)
- Stk40 (serine/threonine kinase 40)
- Tet2 (tet methylcytosine dioxygenase 2)
- Tpt1 (tumor protein, translationally-controlled 1)
- Utf1 (undifferentiated embryonic cell transcription factor 1)
- Xist (inactive X specific transcripts)
- Zfp42 (zinc finger protein 42)
- Zfp819 (zinc finger protein 819)

Set: POU5F1 mouse
